protein localization to medial cortex
Schizosaccharomyces pombe, Gene Ontology annotations

A process in which a protein is transported to, or maintained in, the medial cortex.

Identifier: GO:0071574
Synonyms: protein localisation to medial cortex
Parent terms: is a protein localization to cell cortex; is a protein localization to cell division site
Aspect: biological process
Evidence codes: IDA direct assay; IMP mutant phenotype

Genes annotated directly (2):
- nak1 (PAK-like kinase Nak1): involved in, IDA (has input mor2) PMID:16096637
- pmo25 (mo25 family protein Pmo25): involved in, IMP (has input mob2) PMID:16325501
